# extracellular polysaccharide biosynthetic process (GO:0045226)

Organism: Mus musculus
Source: miEAA, GO Annotations indirect mature

microRNAs (20):
mmu-miR-511-3p, mmu-miR-466i-5p, mmu-miR-466e-5p, mmu-miR-297a-5p, mmu-miR-344d-3p, mmu-miR-297b-5p, mmu-miR-344e-3p, mmu-miR-1198-5p, mmu-miR-297c-5p, mmu-miR-466p-5p, mmu-miR-466a-5p, mmu-miR-1187, mmu-miR-706, mmu-miR-466d-5p, mmu-miR-539-5p, mmu-miR-466k, mmu-miR-24-3p, mmu-miR-466l-5p, mmu-miR-340-5p, mmu-miR-410-3p
